Organism: Saccharomyces cerevisiae S288C
Source: Alliance of Genome Resources disease annotations
Evidence codes: IEA electronic annotation

Associated genes (2):
- AVT6 (aspartate/glutamate transporter): implicated via orthology, IEA based on SLC38A8 (Hsa), Slc38a8 (Mmu)
- AVT7 (Avt7p): implicated via orthology, IEA based on Slc38a8 (Mmu)

Disease: foveal hypoplasia 2
A retinal disease characterized by foveal hypoplasia with decreased visual acuity and nystagmus that has material basis in homozygous or compound heterozygous mutation in the SLC38A8 gene on chromosome 16q23.3. Optic nerve decussation defects and anterior segment dysgenesis are also frequently seen.
Identifier: DOID:0070531
Synonyms: FHONDA; FOVEAL HYPOPLASIA 2 AND OPTIC NERVE MISROUTING WITH OR WITHOUT ANTERIOR SEGMENT DYSGENESIS; FOVEAL HYPOPLASIA 2 WITH OR WITHOUT OPTIC NERVE MISROUTING AND/OR ANTERIOR SEGMENT DYSGENESIS; Foveal Hypoplasia and Anterior Segment Dysgenesis; FOVEAL HYPOPLASIA AND OPTIC NERVE MISROUTING WITH OR WITHOUT ANTERIOR SEGMENT DYSGENESIS; FOVEAL HYPOPLASIA - OPTIC NERVE DECUSSATION DEFECT - ANTERIOR SEGMENT DYSGENESIS SYNDROME
Parent terms: is a autosomal recessive disease; is a retinal disease; is a Foveal Hypoplasia; is a Eye Abnormalities
